Organism: Mus musculus
Source: MSigDB 2026.2.Mm, Mammalian Phenotype Ontology

Members (20):
- Batf (basic leucine zipper transcription factor, ATF-like)
- Card11 (caspase recruitment domain family, member 11)
- Cd27 (CD27 antigen)
- Cd38 (CD38 antigen)
- Cfap119 (cilia and flagella associated protein 119)
- Diaph1 (diaphanous related formin 1)
- Duoxa2 (dual oxidase maturation factor 2)
- Elmo1 (engulfment and cell motility 1)
- Foxp3 (forkhead box P3)
- Gm5148 (predicted gene 5148)
- Gmds (GDP-mannose 4, 6-dehydratase)
- Ikbkb (inhibitor of kappaB kinase beta)
- Ikzf1 (IKAROS family zinc finger 1)
- Il2 (interleukin 2)
- Itk (IL2 inducible T cell kinase)
- Ptpn6 (protein tyrosine phosphatase, non-receptor type 6)
- Rasgrp1 (RAS guanyl releasing protein 1)
- Themis (thymocyte selection associated)
- Xrcc5 (X-ray repair complementing 5)
- Zap70 (zeta-chain (TCR) associated protein kinase)

Gene set: MP_DECREASED_CD4_POSITIVE_CD25_POSITIVE_ALPHA_BETA_REGULATORY_T_CELL_NUMBER
a reduction in the number of the CD4-positive, CD25-positive T cell subset which regulates overall immune responses as well as the responses of other T cell subsets through direct cell-cell contact and cytokine release
Exact source: MP:0010169
